Organism: Homo sapiens
Source: Enrichr library BioPlex 2017
Set type: proteins that physically interact with the named protein or belong to its complex
Resource: http://bioplex.hms.harvard.edu/

Genes (16):
- CNOT2 (CCR4-NOT transcription complex subunit 2)
- IL36A (interleukin 36 alpha)
- POLR3C (RNA polymerase III subunit C)
- CNOT1 (CCR4-NOT transcription complex subunit 1)
- CNOT3 (CCR4-NOT transcription complex subunit 3)
- HBA2 (hemoglobin subunit alpha 2)
- CNOT8 (CCR4-NOT transcription complex subunit 8)
- CNOT6L (CCR4-NOT transcription complex subunit 6 like)
- CNOT9 (CCR4-NOT transcription complex subunit 9)
- RAVER1 (ribonucleoprotein, PTB binding 1)
- CNOT12 (CCR4-NOT transcription complex subunit 12)
- CNOT6 (CCR4-NOT transcription complex subunit 6)
- CNOT10 (CCR4-NOT transcription complex subunit 10)
- CNOT11 (CCR4-NOT transcription complex subunit 11)
- MAP3K4 (mitogen-activated protein kinase kinase kinase 4)
- CNOT7 (CCR4-NOT transcription complex subunit 7)

Gene set: GADD45B
